CYC8
Saccharomyces cerevisiae, YeastEnrichr library PPI Hubs BioGRID 2018

Set type: interaction partners of the named gene

Genes (63):
- ACH1 (acetyl-CoA hydrolase)
- ADE12 (adenylosuccinate synthase)
- AFT1 (DNA-binding transcription factor AFT1)
- BEM1 (phosphatidylinositol-3-phosphate-binding protein BEM1)
- CCR4 (CCR4-NOT core exoribonuclease subunit CCR4)
- CIN5 (Cin5p)
- CTI6 (Cti6p)
- CUP9 (Cup9p)
- CUS1 (U2 snRNP complex subunit CUS1)
- CYC8 (transcription regulator CYC8)
- DED1 (DEAD-box ATP-dependent RNA helicase DED1)
- GCN5 (histone acetyltransferase GCN5)
- GTS1 (Gts1p)
- HAC1 (transcription factor HAC1)
- HEK2 (Hek2p)
- HMLALPHA2 (homeodomain mating type protein alpha2)
- HOS1 (histone deacetylase)
- HOS2 (histone deacetylase HOS2)
- HRP1 (Hrp1p)
- HSE1 (ESCRT-0 subunit protein HSE1)
- INO2 (Ino2p)
- ISW1 (chromatin-remodeling ATPase ISW1)
- MED2 (Med2p)
- MED4 (Med4p)
- MIG1 (transcription factor MIG1)
- MPT5 (Mpt5p)
- NAB2 (mRNA-binding protein NAB2)
- NOP1 (rRNA methyltransferase NOP1)
- NPL3 (mRNA-binding protein NPL3)
- NRG1 (transcriptional regulator NRG1)
- OPI1 (transcriptional regulator OPI1)
- PAB1 (polyadenylate-binding protein)
- PGD1 (Pgd1p)
- PHD1 (Phd1p)
- PHO4 (phosphate-sensing transcription factor PHO4)
- PSP2 (Psp2p)
- RFX1 (Rfx1p)
- RGT1 (Rgt1p)
- RPB3 (DNA-directed RNA polymerase II core subunit RPB3)
- RPD3 (histone deacetylase RPD3)
- RPL2A (60S ribosomal protein uL2 RPL2A)
- RPL2B (60S ribosomal protein uL2 RPL2B)
- RPL3 (60S ribosomal protein uL3 RPL3)
- RPN11 (proteasome regulatory particle lid subunit RPN11)
- RPS19A (40S ribosomal protein eS19 RPS19A)
- RPS19B (40S ribosomal protein eS19 RPS19B)
- RTG3 (Rtg3p)
- SAR1 (Arf family GTPase SAR1)
- SET2 (histone methyltransferase SET2)
- SFL1 (Sfl1p)
- SIZ1 (SUMO ligase SIZ1)
- SKN7 (kinase-regulated stress-responsive transcription factor SKN7)
- SKO1 (Sko1p)
- SMT3 (SUMO family protein SMT3)
- SNP1 (U1 snRNP complex subunit SNP1)
- SPC25 (kinetochore-associated Ndc80 complex subunit SPC25)
- SSA2 (Hsp70 family chaperone SSA2)
- SUT1 (Sut1p)
- TEF1 (translation elongation factor EF-1 alpha)
- TUP1 (chromatin-silencing transcriptional regulator TUP1)
- UBP14 (ubiquitin-specific protease UBP14)
- YAP6 (Yap6p)
- YDJ1 (type I HSP40 co-chaperone YDJ1)
